# few

Organism: Homo sapiens
Source: Harmonizome dataset GeneRIF Biological Term Annotations
Set type: biological term
Association: gene-biological term associations from literature-supported statements describing functions of genes
Measurement: association by literature curation

Genes (127):
ABL1, ADAM15, ADGRE5, ALPL, AMACR, ANKH, APOBEC3A, APOBEC3G, APOE, APP, AS3MT, AVPR2, BAX, BAZ1A, BCL2, BCR, BGN, BMP2, BRAF, CARTPT, CASP8, CAST, CAV1, CBX5, CCND1,
CCR2, CCR5, CCR7, CFTR, CHI3L1, CHRNA7, CNGA3, CNGB3, CRP, CUZD1, CXCR3, CXCR5, DBI, DNM1L, DTNBP1, EGFR, EMD, ERAP1, ERAP2, ERBB2, ETS1, FCN2, FGF23, FMR1, GBA1,
GCLM, GHRL, GRN, GRP, HCRT, HFE, HLA-E, HTT, IFNA1, IFRD1, IGF1R, IGF2BP3, IL4R, IL6, JAK3, KIR2DL2, KRT18, LCN2, MFN1, MFN2, MIF, MLANA, MMP9, MPZ, MS4A1,
MTHFR, MUTYH, MYCN, NKX2-5, NOS3, NPPB, OPA1, ORAI1, OXT, PAH, PAX8, PDYN, PER2, PRNP, PROX1, PTGS1, PTGS2, PTP4A1, PTP4A2, PTP4A3, RBM10, RHD, RNF180, S100P, SCN1A,
SERPINB5, SHC2, SLC22A1, SLC26A3, SLC29A2, SLITRK1, SMAD4, SMARCA1, SMARCA5, SNCA, SOX9, SYK, TBX5, TCF4, TGFB2, TIMP1, TLR2, TLR4, TLR7, TPP2, TSHR, UBB, VCP, VHL, XPC,
ZIC2, ZIC5
